porphyrin-containing compound biosynthetic process
Candidozyma auris, Gene Ontology annotations

The chemical reactions and pathways resulting in the formation of any member of a large group of derivatives or analogs of porphyrin. Porphyrin consists of a ring of four pyrrole nuclei linked each to the next at their alpha positions through a methine group.

Identifier: GO:0006779
Parent terms: is a porphyrin-containing compound metabolic process; is a tetrapyrrole biosynthetic process
Child terms with annotated genes: uroporphyrinogen III biosynthetic process (1); heme biosynthetic process (6)
Aspect: biological process
Evidence codes: IEA electronic annotation

Genes annotated directly: acts upstream of or within, IEA (8):
B9J08_000326, B9J08_001161, B9J08_001503, CJI97_000326, CJI97_001101, CJI97_001445, CJI97_002076, CJI97_004689

Further genes annotated to more specific terms (5):
CJI97_001463, CJI97_002524, B9J08_003999, B9J08_004706, CJI97_004745
